Organism: Homo sapiens
Source: Harmonizome dataset Allen Brain Atlas Prenatal Human Brain Tissue Gene Expression Profiles
Set type: tissue
Association: gene-tissue associations by differential expression of gene across tissues
Measurement: gene expression by microarray

High expression (1592):
FRS2, IQCF5, AKAP10, EIF3E, ST13, HIKESHI, MAPDA, CCDC42, SLX4IP, LIN28B, USP44, GPHRB, CEP63, RBM34, SURF1, PTGFR, GFM1, POLR2B, PNPLA8, MAPKAPK5, IGBP1, STARD7, NPM1P39, MCCC1, HNRNPA1L2,
IPO7, RPS18, TIPRL, SPG21, ZNF225, ZNF792, ARL14EP, ME2, TAF1D, PRKDC, CCT6A, PHKB, NSA2, NNT, AKT3, ANKRD36BP2, PABPC3, CTCF, SUMO1, RPS8, TBC1D4, DSTNP3, MOGAT1, STAU1, NT5C3A,
MTFR1, CSDE1, RSF1, TMEM167A, ARMC1, WFDC21P, SMAD4, RCOR1, EFNB2, TSC22D1, UBE2D3, ABCB7, SUMO1P1, SPIN1, LETMD1, SLC39A6, GLMN, KLHL23, CDC37L1, LAMTOR3, CYB5R4, FBXO45, APRG1, PSMA4, PLS3,
C9orf72, TIMM9, RPL39L, EEF1A2, EEF1A1P12, CNOT8, TTC1, IARS2, CCT6A2P, HPX, PSMD6, IFT52, GOSR1, TAF2, MORF4, ZNF638, RNF20, LOC100131510, SELENOT, VBP1, RBMX2, CWC15, GOLGA7, UBP1, OSBPL9,
CYP2C8, MIA2, APPL1, PSMA2, NDUFB5, GFPT1, ATXN10, HMGN3, USP33, VCPKMT, SLTM, PGBD1, LOC256374, EFCAB13, ABI1, BLOC1S6, HNRNPA1P35, NOL9, HNRNPA1P33, ZNF146, ZNF542P, CMPK1, NECAP1, OR2L2, EIF3M,
CLEC2D, NDUFS4, BCAS2, EYS, RIOK1, ZNF181, PSMD14, ZNF221, PDIK1L, HTR3A, IBTK, GTF2A2, ANAPC13, CBX5, AMZ2P1, DSTN, TCP1P3, SMARCC1, SBDS, PTPRR, TDRD3, SASS6, LOC644083, PHF14, LSM11,
HACD2, BTF3P11, TCFL5, TOMM70, LEPROTL1, LOC100289026, CATSPERE, KLRB1, ZNF75A, RHOT1, RCHY1, IDI2, TTC3, LTAP1, MFN2, ABRAXAS2, AKAP5, ANAPC4, CFDP1, ST6GAL1, AGK, OPA1, LRRC3, NACAD, GEMIN2,
DYM, RBM8A, VASH2, TSC22D3, USP3, UBA5, PMS2P1, YY1, ERCC6L2, LDHB, ABCE1, TAF9, HNRNPA1P12, PTEN, NCOA3, RPL31P11, ZNF155, MKRN1, TCP1, PSMC5, PSMD10, MRPL1, EIF4A2, TVP23C, ISY1,
FEM1B, ZNF333, COIL, ZNF534, WBP1L, ICMT-DT, TFDP1, ERGIC2, GCC2, ZNF326, RAMAC, APIP, EFHB, ZMAT3, NGRN, PAK1, ABCD3, ZNF322, MORF4L2, DYNC1I2P1, SRP72, SKP1, MFSD6, MRFAP1L1, STK35,
ATP5F1A, RPL5, UBE2Q2, TMED2, NUS1, JPH1, ZSCAN18, ETFRF1, MMUT, RSL24D1P11, RCBTB2, CCL8, TRNT1, PCMT1, HAUS1, PALS2, ERP44, ST13P1, DLD, PRKRA, BMI1, BECN1, BMS1P12, MDM4, LOC729317,
MRPL3, BCAP29, ARNT2, RAB1A, NRBF2, SRSF11, ANKIB1, SDAD1, CAND1, BTF3, MMADHC, SCAF8, OR10W1, HNRNPDL, TSC22D2, ANKDD1A, RIC8B, DCTN6, SETD2, YEATS4, WWP1, NDUFAF5, MGAT2, RRN3, ATP5F1B,
C1orf52, UGT3A1, ZNF23, RSL24D1, EIF3LP3, NARS2, HSP90AB1, LRRC37B, PMS2, CAMSAP1, ARCN1, FOXO3, SLC25A30, ARL4A, MRFAP1, PWWP2A, ZNF12, PYROXD1, CNR1, STAT1, SEC61G, ZNF644, DGCR2, ETFA, NDFIP1,
ZNF808, OXCT1, FH, ANKRD13A, DYNC2I1, BOD1L2, WDR44, DDX3X, PPP3R2, ZNF641, ICE1, AGTR1, METTL23, PHAX, XPNPEP1, LOC644563, TMEM92, NOPCHAP1, TRMT11, IRF8, RBM26, EIF4BP3, DDX42, ISCA1, LOC389705,
HERC2P2, EXOC4, SF1, VSTM2A, ZNF514, ANO10, SIRT5, RERGL, ZNF704, STK4, C3orf62, SSBP1, DNAJC7, LOC645752, ZMPSTE24, FAM76A, TATDN1, L2HGDH, ZNF800, SNX14, ZNF254, MAPK6, LOC344382, BOD1, RNF111,
C5orf34, HPS3, CUEDC1, PDCD5, DCX, MLKL, TMEM45B, UBE2V2, SIGLEC15, ARK2C, PMS2P2, GGPS1, PDHX, PAIP1, TIMM17A, YY1P2, SARS1, UTP3, RPUSD4, ANKRD36B, ITGA1, ST20-AS1, PSMD2, FOS, DCP2,
GUF1, CCNH, RXYLT1, DDHD1, FLJ44635, SUGT1P1, COPB1, MINDY3, SGK1, ERCC3, KIF3A, PGRMC1, LOC100132240, UFC1, SBNO1, ABI2, BMS1, GALNT8, UQCRBP1, PPA1, MAP3K8, PGBD3, LINC00342, SNRPA1, PTPN11,
VPS50, RNMT, NUCB2, ACER2, HNRNPA1, TM2D2, GDI2, SPTY2D1, SLC35E3, MSANTD3, SFMBT2, SENP5, ARGLU1, HARS2, CNOT7, HADHA, H2BC21, MPRIP, LINC00652, LOC646050, ITSN1, WASHC3, THAP12, ERMN, GPR137,
ZNF106, ANKRD20A8P, HYKK, EXT2, APP, DYDC1, RIPPLY2, PHEX, AGO4, LRRC7, PLXND1, XKR7, NME1, NOL8, PWAR5, CCDC85C, TADA1, ANKRD20A5P, ADO, AP5M1, PARGP1, THOC7, SRP9, MTIF2, CCL3L1,
DNAJC3, NPIPA3, EIF2AK2, MTHFD2L, DDX5, ZMYM4, CRBN, CCL13, MEPE, IFI44L, AMZ2, SKIC3, STAG1, RGS12, GMFB, IMMT, PIK3CA, SNHG8, LOC145783, CFAP57, HSDL1, VTI1B, CCDC90B, ADPRM, C4orf33,
MINPP1, SIRT1, CABLES2, CEP57, SRP54, CAPN8, F2, DYNC2LI1, LOC389765, BLOC1S2, DTD1, CRISP2, STOML3, ABCG1, IL10, SCGB1D2, CARF, ARF6, FBXO22, UBE3A, GPN1, RPL23AP53, CDC26, SLC35B3, RUFY3,
TAF13, AHCTF1, ATP5F1C, FOSB, COMMD6, FTSJ3, ACVR1B, LOC100288929, RPS7, MYH2, HNRNPA2B1, RAP2A, TPT1P4, C10orf88, LOC100132658, RPS3A, CTAGE10P, RPF2, SMIM14, ZFTA, SRRM1, CAMSAP2, RRN3P2, TSPAN13, MED13,
GNAI3, CASP3, CNIH1, THUMPD1, EPHX4, KNG1, ARFGEF1, GALNT12, MFSD11, APOBEC3A, GTF2E2, ENTPD5, EIF2B3, EXTL2, SUCO, NACA, NAE1, COPS3, AFF1, IL1R1, ACBD6, YPEL1, MORF4L1, DLG5, SVBP,
MAGI2, KMT5B, ADCYAP1R1, OCLN, SCGB1D1, PLRG1, HMGN3-AS1, HMBOX1, CCL3, PTGIS, NXPE3, GRIP1, SKIC8, CSNK1A1P1, TCEANC2, CETN3, ZC3H7A, COX16, POLN, RAP1A, FNBP1L, ALDH18A1, LRP11, C18orf32, DR1,
FAM107B, ARMC2, EMC3, NR3C2, RIF1, CFAP69, SLC35A5, SPRTN, INTS13, NPM1, FBXW2, TIPE3, CCDC59, ZHX1, CALCRL, LINC00667, LOC100294033, HGFAC, TGS1, BICD2, CWC27, TXNDC9, ZC3H15, AGPAT4-IT1, ETF1,
PAH, FASTKD1, S100P, GZMA, CYP27B1, LOC728024, TMEM50B, SMC3, XRN1, MACROH2A1, RTN4IP1, DNAJC3-DT, HMGCLL1, ZFC3H1, DNAJA1, ZNF639, PDXDC2P, COX4I1, EDNRA, MORC3, ZFAND1, KPNA5, VPS45, HMGB1P1, CCDC144A,
TRA2A, CCL4, LIG4, MAGEF1, MTUS1, SLC9A7, SRBD1, MRPS30, TOP2B, CH25H, LOC729722, TAF4, GTPBP4, UPF3B, RBM18, GRAP2, WDR7, MTRR, MGC72080, EYA1, HCG26, ZNF518A, CTNNB1, PRR15, PRORP,
TRAK1, NRAP, ZFAS1, ELOVL2, IL1B, PROM2, ANAPC1P1, MFHAS1, GORASP1, PACC1, ZEB1, CMAHP, PAXIP1-AS2, SUGT1, ATP6AP2, AP1S2, PBDC1, HPF1, KIF6, HUS1B, SMG1P2, BMPER, SAR1B, ARMCX3, LPGAT1,
ITGAL, DDX3Y, LYPLA1, USP13, NDUFAF6, ANKRD10, ZRSR2, CDC42BPB, RAN, HIP1, CSPP1, PIGF, IARS1, KCTD9, PPP2R5E, SAA1, YIPF6, STX3, SLC39A10, TRPM7, ZNF682, DHX32, ZNF765, NOAZFP, HAUS2,
SNRPE, ZNF578, ROBO1, MRPL18, ENPP4, LIN7C, ANKRD20A12P, IL17RD, NUCLEOLIN, YOD1, GPD2, IVNS1ABP, UBE2D2, SUPT16H, MSL3, DENND5A, S100A3, C18ORF21, SLC14A1, CMAS, DCBLD1, CRH, PHF12, THOC1, C10orf71,
RANBP3L, EEF1AKMT2, NDNF, NBN, UBR5, RNF145, SLC4A7, UFD1, USP8, VAPA, PRKAB2, ZNHIT3, TXNL1, ANKRD46, VEZT, GNA14, SARAF, BSPH1, GSTA4, UBE2B, HMGN4, MMRN1, LAMTOR5, CSNK1G3, GTF3C6,
GRIN2B, TULP3, CHL1, EIF3L, PRDM15, DNAJC5B, PHOSPHO2, HYCC2, PITHD1, PICALM, HHIPL2, PTPN9, LOC442517, PLGRKT, CLINT1, PABPC4, C5AR1, SREK1, CAPZA2, PSMC3, SPATA7, AFG3L2, GPN3, FAM222A, LOC647030,
NDUFS5P7, NT5C2, RALGPS2, GCNT2, PTAR1, MPC2, GK5, PEX2, TRIM23, MSL3B, ARRDC4, ATP6V1D, TIMD4, LCK, ZNF436, ZNF711, ZFP1, ARMS2, RIMKLB, BIRC2, PROX1, CDK17, GOLGA8A, ARSF, LINC00474,
TAF11, TERF2IP, UQCRHP2, DNAAF9, NTN4, PSMC2, UTP15, XBP1, OXR1, MATR3, HNMT, DRG1, ATP6V1B2, TMEM182, XRN2, MFSD1, ARHGEF35, HSP90AA1, FAM162B, EEA1, CCPG1, ARHGAP21, PHAF1, HUS1, GPR171,
ISCU, RBFOX2, CXADR, FEZ2, PTGES3, C20orf202, HSD17B12, ADSS2, CAPZA1, ZBTB8B, ENPP2, ARMC10, THOC3, BIRC6, ADAM32, M6PR, GPLD1, CCDC88A, ITFG1, HSD17B4, PANX1, NUP54, RTN1, KBTBD7, LCTL,
CUL2, TFB2M, ULK4, UBE2E1, TARS3, WDCP, LSM6, JAK2, MYOM1, BCL2, CFAP92, CT45A6, BZW1, UQCRB, TESK2, TPT1P9, ZC3H8, SLC9A3, HCG18, POP4, OARD1, ATP5MG, TWF1, NLRP12, TMEM14B,
ZNF24, CHRNA7, ANKRD20A7P, TRMT13, DIP2B, BRD7, BLTP3B, DOCK9, TDRD7, GARS1, PRPF38B, VDAC1P1, GXYLT1, GATA4, PCMTD2, LOC400750, ETS1, SLC9A9, VPS26A, CFH, ANKRD17, LINC00473, PANK2, NAA30, PEDS1-UBE2V1,
CYRIB, CFHR3, SPDYE1, KDM1B, TRABD2B, LOC646870, ACTR6, BRD10, ZNF726, ANKRD50, CCDC9B, WDR26, PIP5K1A, UBE2W, MIB1, ADAMTS1, TMF1, MOCS2, ZBED5, RPS24, CBLN4, APC, OR4F21, RBM25, PMS1,
PRMT3, TOP3B, SCAND3, TRPC4, TRIP12, DCAF13, NACA2, CDK8, ZBTB2, DIS3, GOLPH3, NF2, CATSPERG, NPEPPS, RAB5IF, OR4F3, DCN, ANKRD13C, CACNB4, CCDC186, ZNF669, SEMA7A, NXPH1, SH3BGRL2, GPR137C,
ERCC5, LOC646548, MOCS1, ATP2C1, ARHGAP10, NSDHL, LOC646517, RNF34, DUSP11, TMTC4, BLTP1, PXYLP1, RALGAPA1, ZNF525, DMTF1, ERBB4, CAPRIN1, ANKRD30BL, PCDHGB7, TACSTD2, PAPSS1, SLC30A9, USP14, PARP12, TMEM8B,
MRAP2, ZZZ3, EYA4, ABCB1, NSRP1, HECW2, ALG1L1P, ZNF71, ZNF215, VHL, TRNAU1AP, AZIN1, CXCL14, CLK1, FASTKD3, IPO5, RNF168, AKIRIN1, ROR1, MAP3K1, KCNA10, ARFGAP3, SPAM1, FAM209B, EED,
TPT1P8, CEBPZ, SLC6A4, TYW2, FYTTD1, CRACD, C14orf132, KLRC1, BNC1, RABGAP1, PPHLN1, FERMT2, SEMA4G, MAP3K2, KANSL1L, C3orf38, LARP4B, CEP162, APLP1, RELN, NPIPA5, LOC642929, KYAT3, ZXDB, GUCY2F,
SLC26A2, NACA4P, BCLAF1, POGLUT3, BAGE4, HSPA8, GART, DNAH1, CEACAM1, LOC100287825, UBE2QL1, OSMR, CLK4, INPP5E, NFIB, MOCS3, TAS2R43, RBM12B, TMEM126A, RPL31, RBAK, LOC401805, PARD3B, PAIP2, GMPR2,
ASAH1, RWDD1, RHEB, SHPRH, GAD1, ELOVL5, MST1L, SLC24A1, SUDS3, LPAR1, ZNF799, FDXACB1, ASB9, NEK1, ZCCHC4, SNAP25, DMXL2, UGCG, AFG2A, XTBD1, MYO3B, MRPL19, IFIT3, ATRX, POLR1B,
ZDHHC17, FAM209A, MTFR1L, CXCL2, PGBD2, EPS15, SLC29A4P1, FGF13, DYNLRB1, HHATL, MAPRE2, KCNJ3, ELK4, WASHC2C, EID3, ETFBKMT, SLC44A1, HES2, EPB41L5, HDX, ZNF318, KMT5A, PCDHGA8, NUFIP1, PHF2,
HNRNPH1, RC3H2, NAA35, IGIP, PUS10, UBA3, LOC100130746, CCNB1IP1, TRIM14, SCLT1, MAP4K4, MIMS1, CSNK1A1L, TACR2, FAM120A, TWIST1, DEK, GNPAT, PTGS1, CD200, ZBTB4, PTK2, KPNB1, TTC14, RBL2,
VPS4B, RPL6, RSPH10B, COQ10B, ARB2A, TFB1M, CERS5, CDC23, GRHL3, HNRNPKP3, SLAIN1, KIF2A, PHF6, ANKMY2, CSTA, METTL25, TIAL1, UTP6, SYCP1, DUSP12, NUMA1, HABP4, ZNF830, RPS4Y1, NCR3,
GPHN, ABHD17B, SSB, TCERG1, PPP1R2B, LOC646127, ZSCAN32, RANBP2, LRRFIP1, CLIC6, ZNF503-AS1, CT45A1, C3orf36, CCDC43, PIK3CB, AGT, COL3A1, RAVER2, IQCF2, TRIM33, DPM1, XPNPEP3, RTN4, OR5AP2, TPT1,
FGF16, NDEL1, GUSBP1, POLR3E, PGR, WAC, ZNF552, ATPAF1, PRKAR1A, UBXN8, RAB28, UTP14A, LOC220729, AIFM1, HDIP1, RO60, MCFD2, MTOR, PCDH11X, TSNAX, MYEF2, CCSER1, XKR9, CYP3A5, C11orf52,
TAF1, AIM2, SP8, BEND6, C2CD5, SPMAP2, CEP95, SENP8, ADIPOR2, CMTM8, FETUB, ZFAND6, NSL1, PYDC1, CNOT11, LRPPRC, MSL1, LSM1, ZCRB1, BCL2L2, ZNF136, SACS, KANSL2, ZNF135, CD93,
LOC284441, PPCS, SLC33A1, COL1A1, SCGN, HIGD2B, EPRS1, STRBP, PABPC1, SYNJ1, HNRNPA3, ENOSF1, PMEL, IRF6, HEATR3, RHBDL3, GP1BB, PFAS, ANGEL2, SAFB, COX7A2L, ATP5PDP3, IGF1, NAT2, PPP1R12B,
WDFY1, KIAA1586, ZNF445, LEMD3, TMC4, CBFA2T3, NCOA4, SAV1, RAB6A, TTC27, DPEP2, SPEN, IL13RA1, ZG16B, TTLL7, NOL10, KANK2, RGS8, CYP3A7, AGGF1, NFYB, GRIA1, TMEM192, MSANTD2, SH3KBP1,
LAP3, TAF1A, HNRNPA1P60, TMOD3, CAB39, DTX2P1-UPK3BP1-PMS2P11, SF3B2, TLCD2, LRCH3, USH1C, CCDC158, TAS2R45, FCSK, SUCLG1, SLC22A6, ZNF112, CHML, LY75, SCP2, OR9G4, UCP1, UBE2N, KRTAP19-4, TOR1AIP1, KLF4,
OGN, LGALS13, ZNF197, DDX31, SLC15A2, DNMT3A, LINC01548, LINC00602, CINP, FOXD2, SFT2D1, UTP18, MTSS1, RPL22, HTR1F, CCSER2, ZDHHC13, TSPEAR, LDHAL6A, CNOT6, B4GALT4, VKORC1L1, RYR1, STRAP, NRSN1,
CFAP44, OTUD1, NCOR1P1, ERMP1, RB1CC1, FAM193B, SMG1P5, LINC02873, RBMXL1, STT3B, MTRES1, HIBADH, CCNO, HSPD1, CDC16, TBR1, SRSF1, LSM5, FOXQ1, RGPD1, SELE, POLR1E, GAPVD1, LOC646903, TRAK2,
PIGY, ERLEC1, MAGOHB, SOCS4, REG4, DCUN1D4, ENOPH1, PPP1R7, ABCC9, EPC1, ZNF101, BUD31, LCOR, PSMA5, TOMM5, TRIT1, ELK1, ZNF615, PLEKHM1, EBF4, BMAL2, TDP2, UBR3, FMR1, SMAGP,
COPG2, LOC100288367, SLC13A4, USP28, KRIT1, HDGFL3, CAPN7, RAPGEFL1, ZNF252P-AS1, CHIC2, CALB2, DYNLT2, OC90, C12orf75, NRIP1, TOGARAM1, TAOK3, ABHD5, ACTRT3, SBF2, CLASP2, SMS, MUC4, HNRNPH3, ARHGEF12,
LOC100132005, SNW1, RPSAP52, POLK, TBC1D32, APOD, PTP4A2, FST, SLPI, CHMP5, BRF2, UGP2, BAG5, MLLT6, CRISP1, SMARCD1, GTF2E1, BRD7P3, RFWD3, JPH4, SUMF1, TMEM183A, BARHL2, DNAJB11, DDX6,
SLC10A1, GCLC, ARMC10P1, STX1B, EIF4B, USP16, PPM1K, JRKL, BRWD3, FAM185A, STK24, ARID3B, LRCH2, GAS2, PGPEP1, TP63, TFAMP1, ALDH2, PSMA3, CEP57L1, MUC16, ZNF283, ARL15, TSSK2, UNG,
NAP1L3, SWI5, SPCS1, FBXL5, ST8SIA5, SFTA1P, ZNF124, CCNG1, LYRM1, BCKDHB, GPATCH11, SULT1E1, UBL4B, LOC401021, NBPF11, HSPA4, FAM163A, CEP120, MAP2K6, PRPF18, PNMA2, ZFP36, CUL4B, OR4P4, MRPL39,
SPMAP1, SPATA1, DCUN1D1, METTL18, GRIA4, SMAD5-AS1, HNRNPA3P1, MLLT11, FABP7, SCYL2, ARMC8, CLTRN, LOC653513, DLX6-AS1, CCDC148, ZCCHC9, KIF21A, ACSL1, SMIM11, SDHA, BAGE3, XAF1, RRAGD, TBX15, AMBP,
SNX29, C1S, TRIB2, CALHM3, ZNF302, RGS5, FSD1L, FAM238C, YIPF4, ANKRD20A9P, DYNC1LI2, CASP8, RDH10, SMAP1, SLC38A4, OR51F1, TMEM100, SDCCAG8, RPP38, TXNDC16, PTGDS, NEMF, MAF, MMP14, SUCLA2,
TAF7L, TRAM1, LOC126170, ALG10, DMRT1, SESN1, HPS4, C5, PTH2, ALX3, LRRC8B, TANGO6, ENC1, SLC2A4, FAM135A, POLR1D, B4GALNT4, EIF5B, LCLAT1, PBRM1, PCNP, CCDC157, GZMB, AASS, ZBTB16,
PDXDC1, SEC23IP, COX7C, SEL1L, SMNDC1, SAMD3, LOC283861, DYNC1I2, NTAQ1, CYP3A4, RNFT1, DNER, WLS, TIGD2, IL1RAPL2, RAB11A, SLC25A16, RSBN1L, CD48, RNF32, TRIM38, PRPF4, GATA5, RBP7, ADGRF5P2,
SHC4, PSMC6, UBN1, AFF4, GOPC, YBX1, DMD, COL14A1, MRPS33, SERPIND1, ST13P18, ATIC, FYRD1, HSPA5, PEX5, ZFR, SNORD81

Low expression (39):
NHLRC1, GOLGA8EP, RBM41, SERF2, CCDC87, ELMOD2, ZNF526, CST5, ST7L, KRT8, PTPRS, PFKFB1, EPS8L2, FCMR, LOC100132062, C1QTNF8, ACOT12, LPCAT3, AVPR1A, ERCC6, FOLR1, PFN4, TSPAN32, ZNF620, TRIM17,
SEC22B, THAP7, PHC3, CD276, SOSTDC1, POPDC3, IL16, CLSTN3, TSHR, DNAI7, CATSPER3, PHKG1, STRIP2, CAPN13

Gene list: MZ in temporal polar cortex
